Organism: Homo sapiens
Source: MSigDB 2026.2.Hs, Human Phenotype Ontology

Members (47):
- TSPYL1 (TSPY like 1)
- OPTN (optineurin)
- BTD (biotinidase)
- CHCHD10 (coiled-coil-helix-coiled-coil-helix domain containing 10)
- NEK1 (NIMA related kinase 1)
- VAPB (VAMP associated protein B and C)
- TAF1 (TATA-box binding protein associated factor 1)
- SPINK5 (serine peptidase inhibitor Kazal type 5)
- GBA1 (glucosylceramidase beta 1)
- UBE3B (ubiquitin protein ligase E3B)
- PFN1 (profilin 1)
- ANG (angiogenin)
- LRP12 (LDL receptor related protein 12)
- GABRG2 (gamma-aminobutyric acid type A receptor subunit gamma2)
- CASR (calcium sensing receptor)
- CHMP2B (charged multivesicular body protein 2B)
- ATXN2 (ataxin 2)
- TBK1 (TANK binding kinase 1)
- ASAH1 (N-acylsphingosine amidohydrolase 1)
- DCTN1 (dynactin subunit 1)
- HNRNPA1 (heterogeneous nuclear ribonucleoprotein A1)
- CFAP410 (cilia and flagella associated protein 410)
- FUS (FUS DNA/RNA binding protein)
- MATR3 (matrin 3)
- ANXA11 (annexin A11)
- SOD1 (superoxide dismutase 1)
- UBQLN2 (ubiquilin 2)
- GLE1 (GLE1 RNA export mediator)
- PLP1 (proteolipid protein 1)
- DAO (D-amino acid oxidase)
- UNC13A (unc-13 homolog A)
- SRPX2 (sushi repeat containing protein X-linked 2)
- PRPH (peripherin)
- GRIN2A (glutamate ionotropic receptor NMDA type subunit 2A)
- FIG4 (FIG4 phosphoinositide 5-phosphatase)
- SQSTM1 (sequestosome 1)
- CCNF (cyclin F)
- TARDBP (TAR DNA binding protein)
- TAF15 (TATA-box binding protein associated factor 15)
- VCP (valosin containing protein)
- ERBB4 (erb-b2 receptor tyrosine kinase 4)
- PRNP (prion protein (Kanno blood group))
- BRF1 (BRF1 general transcription factor IIIB subunit)
- GLT8D1 (glycosyltransferase 8 domain containing 1)
- TREM2 (triggering receptor expressed on myeloid cells 2)
- NEFH (neurofilament heavy chain)
- SCN4A (sodium voltage-gated channel alpha subunit 4)

Gene set: HP_ABNORMAL_LARYNX_PHYSIOLOGY
Abnormal larynx physiology. Any anomaly of the function of the larynx. []
Exact source: HP:0025424
